Disease: urinary system cancer
Species: Mus musculus
Database: Alliance of Genome Resources disease annotations
Description: An organ system cancer that is located in the kidneys, ureteres, bladder or urethra.
Identifier: DOID:3996
Synonyms: cancer of the urinary tract; Cancer of Urinary Tract; Urinary Tract Cancer; urinary tract cancers; Urological Cancer; urological cancers
Parent terms: is a organ system cancer; is a urinary system disease; is a Urologic Neoplasms
Child terms with annotated genes: urinary bladder cancer (200); kidney cancer (286)
Further genes annotated only to more specific terms: 395
Evidence codes: IEA electronic annotation

Associated genes (2):
- Nqo1 (NAD(P)H dehydrogenase, quinone 1): implicated via orthology, IEA based on NQO1 (Hsa)
- Wnt2 (WNT family member 2): implicated via orthology, IEA based on WNT2 (Hsa)
